# regulation of terminal button organization

Organism: Drosophila melanogaster
Source: Gene Ontology annotations
Aspect: biological process
Evidence codes: IDA direct assay; IEA electronic annotation; IMP mutant phenotype

Any process that modulates the frequency, rate or extent of terminal button organization.

Genes annotated directly (13):
- Aplip1 (APPL-interacting protein 1): involved in, IMP PMID:23904612
- CASK (CASK): involved in, IMP PMID:19379781
- hiw (highwire): involved in, IMP PMID:23904612
- Lrrk (Leucine-rich repeat kinase): involved in, IMP PMID:21159966
- mir-34 (mir-34 stem loop): involved in, IMP PMID:32107390
- Nlg2 (Neuroligin 2): involved in, IMP PMID:22426000
- Nrx-1 (Neurexin 1): involved in, IMP PMID:19379781
- p38b (p38b MAP kinase): involved in, IMP PMID:23904612
- spas (spastin): involved in, IMP PMID:15562320
- Ten-a (Tenascin accessory): involved in, IMP PMID:22426000; IEA
- Ten-m (Tenascin major): involved in, IMP PMID:22426000; IEA
- Tip60 (Tat interactive protein 60kDa): involved in, IDA PMID:22046262
- wnd (wallenda): involved in, IMP PMID:23904612

Identifier: GO:2000331
Synonyms: regulation of bouton organization; regulation of presynaptic bouton organization; regulation of synaptic bouton organization; regulation of terminal bouton organization; regulation of terminal button organisation
Parent terms: is a regulation of presynapse organization
Regulates: regulates terminal button organization
